Organism: Gallus gallus
Source: miRDB v6.0
Method: targets predicted by MirTarget, scored from 50 to 100; a score above 80 is most likely real

Predicted targets, score 80 to 90 (27):
CHST4, ATRN, IRF2, RBM33, IGDCC3, PPARG, ADAMTS20, ARHGAP17, DAP, SYT9, NUDT14, PIK3CG, LOC107055127, KERA, BRD1, NEO1, KCTD8, CFAP54, MFNG, SLC1A7, SNAP23, KLHL5, CBP2C1, UQCRB, SIM1,
LOC101748913, FAM210B

Predicted targets, score 90 to 100 (10):
DTL, EEF1E1, EIF2AK3, HS2ST1, ITFG2, KCND2, KDM4B, LARP6, MAML2, PELI2

Transcript models since retired from RefSeq, score 80 or more (15):
XM_015277639 XM_015278973 XM_015282360 XM_015282543 XM_015283699 XM_015285667 XM_015287492 XM_015292715 XM_015296417 XM_015298360 XM_015300179 XM_015300180 XM_015300183 XM_015300184 XM_417326

microRNA: gga-miR-1685-5p
